polycystic liver disease 2
Homo sapiens, GenCC gene-disease validity submissions

Identifier: MONDO:0014860

Genes (1):
- SEC63 (SEC63 protein translocation regulator): definitive (autosomal dominant, Ambry Genetics); definitive (autosomal dominant, ClinGen) PMID:15133510 PMID:16835903; strong (autosomal dominant, Genomics England PanelApp); strong (autosomal dominant, Labcorp Genetics (formerly Invitae)) PMID:282716 PMID:15133510; 1 more
